perinuclear endoplasmic reticulum
Saccharomyces cerevisiae S288C, Gene Ontology annotations

The portion of endoplasmic reticulum, the intracellular network of tubules and cisternae, that occurs near the nucleus. The lumen of the perinuclear endoplasmic reticulum is contiguous with the nuclear envelope lumen (also called perinuclear space), the region between the inner and outer nuclear membranes.

Identifier: GO:0097038
Synonyms: perinuclear ER
Parent terms: is a cellular anatomical structure; part of endoplasmic reticulum; part of perinuclear region of cytoplasm
Child terms with annotated genes: perinuclear endoplasmic reticulum membrane (3)
Aspect: cellular component
Evidence codes: IBA biological aspect of ancestor; IDA direct assay; IEA electronic annotation

Genes annotated directly (9):
- OSH2 (oxysterol-binding protein related protein OSH2): is active in, IBA
- DPL1 (sphinganine-1-phosphate aldolase DPL1): located in, IDA PMID:18487605
- ERF2 (palmitoyltransferase ERF2): located in, IDA PMID:16647879
- AIM14 (putative metalloreductase): located in, IDA PMID:22586098
- OSH3 (oxysterol-binding protein related protein OSH3): is active in, IBA
- SWH1 (oxysterol-binding protein related protein SWH1): is active in, IBA
- LRO1 (phospholipid:diacylglycerol acyltransferase): is active in, IBA | located in, IDA PMID:22454508; IEA
- ATG39 (Atg39p): located in, IDA PMID:26040717
- ICE2 (Ice2p): is active in, IBA | located in, IDA PMID:15585575

Further genes annotated to more specific terms (3):
- LAM1 (Lam1p)
- SIP3 (Sip3p)
- YPF1 (aspartic endopeptidase)
